Organism: Homo sapiens
Source: Gene Ontology annotations
Aspect: biological process
Evidence codes: IBA biological aspect of ancestor

Genes annotated directly (2):
- ZCCHC7 (zinc finger CCHC-type containing 7): involved in, IBA
- EXOSC10 (exosome component 10): involved in, IBA

GO term: nuclear polyadenylation-dependent CUT catabolic process
The chemical reactions and pathways occurring in the nucleus and resulting in the breakdown of a cryptic unstable transcript (CUT), initiated by the enzymatic addition of a sequence of adenylyl residues (polyadenylation) at the 3' end the target CUT.
Identifier: GO:0071039
Parent terms: is a nuclear RNA surveillance; is a CUT catabolic process
